Organism: Homo sapiens
Source: Enrichr library lncHUB lncRNA Co-Expression
Set type: genes whose expression correlates most with the named gene across public RNA-seq samples
Resource: https://amp.pharm.mssm.edu/lnchub/

Genes (100):
A1BG, ACTR3B, ACYP2, ADGRA3, ADHFE1, AGT, APOA2, APOC1, APOC2, APOC4-APOC2, ATP1B2, BAALC, C17orf100, C2orf72, CERS1, CHDH, COA5, COBL, CTNND2, DCLK2, DIPK1C, DPF3, DTNA, ELF5, EN1,
ENHO, FAHD2A, FAM181B, FEZ1, GABRP, GAMT, GCSH, GDF1, GET1, GFAP, GPM6B, GPR37L1, GPRC5B, HEPACAM, HEPN1, HSD11B1L, IL17D, IL17RB, IQCJ-SCHIP1, IQCK, JAM2, KLF15, L3MBTL4, MAML2, MASP1,
MIR9-1HG, MLC1, MPC1, MRAS, MTSS2, NDRG2, NFIB, NRBP2, NTRK3, NUDT6, OGFRL1, OLFM2, PADI2, PHLPP1, PNMA6A, PON2, POU3F3, PURG, QKI, RAB41, RASSF4, RFTN2, RFX4, RGMA, RIDA,
ROPN1, ROPN1B, RTKN, SAT2, SCHIP1, SCRG1, SFXN5, SHC4, SLC1A3, SLC25A18, SLC38A3, SNORC, SOX6, SOX9, ST8SIA1, TMPRSS5, TOMM40L, TPPP2, TRIM9, TSC22D4, TTYH1, TUBB2B, UBE2D4, VTN, VXN

Gene list: SOX9-AS1
